Organism: Drosophila melanogaster
Source: Gene Ontology annotations
Aspect: molecular function
Evidence codes: IEA electronic annotation; ISS sequence or structural similarity

Genes annotated directly (1):
- Dus2: enables, IEA; ISS

GO term: tRNA-dihydrouridine20 synthase activity
Catalysis of the reaction: a 5,6-dihydrouracil20 in tRNA + NAD(P) = H+ + a uracil20 in tRNA + NAD(P)H.
Identifier: GO:0102264
Parent terms: is a tRNA dihydrouridine synthase activity
